Organism: Danio rerio
Source: Gene Ontology annotations
Aspect: biological process
Evidence codes: IBA biological aspect of ancestor; IMP mutant phenotype

Genes annotated directly (2):
- lancl1 (LanC antibiotic synthetase component C-like 1 (bacterial)): involved in, IBA
- abcb7 (ATP binding cassette subfamily B member 7): involved in, IMP PMID:27734548

Further genes annotated to more specific terms (44):
sod3b, gsr, tpo, gpx1b, akr1a1b, ltc4s, selenou1a, selenot1a, mpx, prdx1, pxdn, gsto2, hagh, adh5l, cygb2, sod1, nxn, alox5ap, cat, gpx9, gpx3, epx, mb, gpx4b, txnrd2.2,
gpx4a, park7, gpx2, cygb1, mapda, srxn1, gatd1, akr1a1a, gstk2, txnrd3, gstk1, gpx8, ptgs1, vtg1, ubiad1, pnkd, gpx1a, duox, selenot2

GO term: cellular detoxification
Any process carried out at the cellular level that reduces or removes the toxicity of a toxic substance. These may include transport of the toxic substance away from sensitive areas and to compartments or complexes whose purpose is sequestration of the toxic substance.
Identifier: GO:1990748
Parent terms: is a cellular process; is a detoxification; part of cellular response to toxic substance
Child terms with annotated genes: cellular oxidant detoxification (36); toxic metabolite repair (1); cellular detoxification of aldehyde (7)
